Set: Abducens Nerve Diseases
Species: Homo sapiens
Database: Harmonizome dataset CTD Gene-Disease Associations
Link: http://ctdbase.org/detail.go?type=disease&acc=MESH:D020434
Set type: disease
Association: gene-disease associations by manual literature curation
Measurement: association by literature curation

Genes (18):
- BCL2 (BCL2 apoptosis regulator)
- CASP3 (caspase 3)
- DOK4 (docking protein 4)
- TNF (tumor necrosis factor)
- CAT (catalase)
- BAX (BCL2 associated X, apoptosis regulator)
- PKP2 (plakophilin 2)
- IL17RB (interleukin 17 receptor B)
- FAS (Fas cell surface death receptor)
- S100P (S100 calcium binding protein P)
- TYMS (thymidylate synthetase)
- DUSP4 (dual specificity phosphatase 4)
- CXCL8 (C-X-C motif chemokine ligand 8)
- KPNA2 (karyopherin subunit alpha 2)
- ABCG2 (ATP binding cassette subfamily G member 2 (JR blood group))
- HDGFL3 (HDGF like 3)
- PLCXD1 (phosphatidylinositol specific phospholipase C X domain containing 1)
- PMP22 (peripheral myelin protein 22)
